Organism: Macaca mulatta
Source: Gene Ontology annotations
Aspect: cellular component
Evidence codes: IEA electronic annotation

Genes annotated directly (3):
- SLC4A10 (solute carrier family 4 member 10): located in, IEA
- MAP2 (microtubule associated protein 2): located in, IEA
- TNN (tenascin N): located in, IEA

GO term: CA3 pyramidal cell dendrite
A dendrite of a hippocampal CA3 pyramidal cell.
Identifier: GO:0097442
Parent terms: is a dendrite
